GO term: thiamine pyrophosphate transmembrane transporter activity
Species: Dictyostelium discoideum
Database: Gene Ontology annotations
Description: Enables the transfer of thiamine pyrophosphate a substance from one side of a membrane to the other.
Identifier: GO:0090422
Synonyms: thiamine diphosphate transporter activity
Parent terms: is a thiamine transmembrane transporter activity; is a organophosphate ester transmembrane transporter activity; is a quaternary ammonium group transmembrane transporter activity
Aspect: molecular function
Evidence codes: IBA biological aspect of ancestor

Genes annotated directly (1):
- mcfK (mitochondrial substrate carrier family protein): enables, IBA
